Organism: Aspergillus nidulans FGSC A4
Source: Gene Ontology annotations
Aspect: biological process
Evidence codes: IEA electronic annotation

Genes annotated directly: involved in, IEA (4):
- ANIA_05820 (cystathionine beta-synthase CYS4)
- sD
- sC (sulfate adenylyltransferase)
- sA

GO term: hydrogen sulfide biosynthetic process
The chemical reactions and pathways resulting in the formation of hydrogen sulfide, H2S.
Identifier: GO:0070814
Synonyms: hydrogen sulfide anabolism; hydrogen sulfide biosynthesis; hydrogen sulfide formation; hydrogen sulfide synthesis; hydrogen sulphide biosynthesis; hydrogen sulphide biosynthetic process
Parent terms: is a sulfur compound biosynthetic process; is a hydrogen sulfide metabolic process
